DrugBank Drug Targets
Organism: Homo sapiens
Source: Harmonizome
Sets of proteins targeted by drugs by manual literature curation

CTRB1 (Trans-O-Hydroxy-Alpha-Methyl Cinnamate)
NQO1 (5-Methoxy-1,2-Dimethyl-3-(4-Nitrophenoxymethyl)Indole-4,7-Dione)
BCHE (ETHYL HYDROGEN DIETHYLAMIDOPHOSPHATE)
CTSD (1h-Benoximidazole-2-Carboxylic Acid)
HNMT (4-(DIMETHYLAMINO)BUTYL IMIDOTHIOCARBAMATE)
JAK2 (5-phenyl-1H-indazol-3-amine)
TTR (3',5'-Dinitro-N-Acetyl-L-Thyronine)
F2 (N-[2-(carbamimidamidooxy)ethyl]-2-{6-cyano-3-[(2,2-difluoro-2-pyridin-2-ylethyl)amino]-2-fluorophenyl}acetamide)
BACE1 (N-[1-(5-bromo-2,3-dimethoxybenzyl)piperidin-4-yl]-4-sulfanylbutanamide)
MAPK14 (N-(3-TERT-BUTYL-1H-PYRAZOL-5-YL)-N'-{4-CHLORO-3-[(PYRIDIN-3-YLOXY)METHYL]PHENYL}UREA)
CHEK1 (2-(cyclohexylamino)benzoic acid)
CYP2A6 (N-METHYL(5-(PYRIDIN-3-YL)FURAN-2-YL)METHANAMINE)
ACHE (3-Chloro-9-Ethyl-6,7,8,9,10,11-Hexahydro-7,11-Methanocycloocta[B]Quinolin-12-Amine)
CRP (inhaled insulin)
NMT2 (Myristoyl-Coa; A long-chain fatty acyl-CoA that results from the formal condensation of the thiol group of coenzyme A with the carboxy group of myristic acid. (Chemical Entities of Biological Interest Ontology, CHEBI_15532))
ESR1, NCOA2 (17-METHYL-17-ALPHA-DIHYDROEQUILENIN)
HSP90AA1 (9-Butyl-8-(3-Methoxybenzyl)-9h-Purin-6-Amine)
CAMK2D, SLK, STK26 ([4-({4-[(5-CYCLOPROPYL-1H-PYRAZOL-3-YL)AMINO]QUINAZOLIN-2-YL}IMINO)CYCLOHEXA-2,5-DIEN-1-YL]ACETONITRILE)
PREP (1-{3-oxo-3-[(2S)-2-(pyrrolidin-1-ylcarbonyl)pyrrolidin-1-yl]propyl}-3-phenylquinoxalin-2(1H)-one)
IGF2R, M6PR (Alpha-D-Mannose-6-Phosphate; The alpha-anomer of D-mannose 6-phosphate. (Chemical Entities of Biological Interest Ontology, CHEBI_43896))
PRKACA ((2S)-1-{[5-(1H-INDAZOL-5-YL)PYRIDIN-3-YL]OXY}-3-[(7AS)-7AH-INDOL-3-YL]PROPAN-2-AMINE)
CPA1 (D-[(Amino)Carbonyl]Phenylalanine)
AKR1B1 ([3-(4-Bromo-2-Fluoro-Benzyl)-7-Chloro-2,4-Dioxo-3,4-Dihydro-2h-Quinazolin-1-Yl]-Acetic Acid)
MAPK10 (N-{2'-[(4-FLUOROPHENYL)AMINO]-4,4'-BIPYRIDIN-2-YL}-4-METHOXYCYCLOHEXANECARBOXAMIDE)
PKIA, PRKACA (3-PYRIDIN-4-YL-2,4-DIHYDRO-INDENO[1,2-.C.] PYRAZOLE)
CYP1A2, IGF1R, INSR (Insulin Glargine)
DHODH (2-({[2,3,5,6-TETRAFLUORO-3'-(TRIFLUOROMETHOXY)BIPHENYL-4-YL]AMINO}CARBONYL)CYCLOPENTA-1,3-DIENE-1-CARBOXYLIC ACID)
F2 (N-{2,2-DIFLUORO-2-[(2R)-PIPERIDIN-2-YL]ETHYL}-2-[2-(1H-1,2,4-TRIAZOL-1-YL)BENZYL][1,3]OXAZOLO[4,5-C]PYRIDIN-4-AMINE; An oxazolopyridine that has formula C22H23F2N7O. (Chemical Entities of Biological Interest Ontology, CHEBI_39842))
CPA1 (O-(((1R)-((N-PHENYLMETHOXYCARBONYL-L-ALANYL)AMINO)ETHYL)HYDROXYPHOSPHONO)-L-BENZYLACETIC ACID)
PIK3CG, SRC (3-[4-AMINO-1-(1-METHYLETHYL)-1H-PYRAZOLO[3,4-D]PYRIMIDIN-3-YL]PHENOL)
